CALM1
Homo sapiens, Harmonizome dataset Pathway Commons Protein-Protein Interactions

calmodulin 1 (phosphorylase kinase, delta). This gene encodes a member of the EF-hand calcium-binding protein family. It is one of three genes which encode an identical calcium binding protein which is one of the four subunits of phosphorylase kinase. Two pseudogenes have been identified on chromosome 7 and X. Multiple transcript variants encoding different isoforms have been found for this gene.[provided by RefSeq, Oct 2009] (NCBI Entrez Gene Database, 801)

Link: http://www.ncbi.nlm.nih.gov/gene/801
Set type: interacting protein
Association: protein-protein associations from low-throughput or high-throughput protein-protein interaction data
Measurement: association by data aggregation

Genes (1942):
RPL24, RAD23B, CDK3, CUL1, DOCK11, NOMO3, EPRS1, SSR4, SYTL4, ARFRP1, PITPNA, CRHR1, KCNN2, BANK1, MRPS27, PITPNM1, TPM1, PDS5A, STX12, EPHA3, DCTN2, FOXP1, OSBPL8, KIF26A, CKB,
ACTG2, SPRR2E, BECN1, GLUD2, HAUS3, KCTD3, PTH2R, NEDD1, TAP1, ILF2, TIMM17B, VASP, PALM2AKAP2, HM13, HSPA4, DLG1, HECTD1, LAMP2, ADD2, TRAPPC4, POLR1C, DNAJC13, TRPA1, STAT6, HRNR,
CAB39, MCM2, CLASP2, DYNC1H1, MYO1C, CACNA2D2, GOPC, CALR, IQGAP3, XPO1, PHLDA3, NSUN2, RAF1, MAPKAPK2, CKMT1A, TANK, KCNE1, TM9SF1, RALA, SDF2L1, METAP2, ADRM1, SF3B2, PRKAA1, GADD45GIP1,
ANKRD18A, WASH2P, CTNND1, ATP1A1, RPL15, BAX, RPL23, AGK, IMPDH2, ANXA2, PRKAR2A, HK1, PPP2R2B, NFATC3, CEP97, CUL4B, PPP1R1B, APLP1, CLTCL1, OPRM1, ERP29, ESR2, SNX6, MYH7, CAPNS1,
PSMB2, ENO3, RPS13, RAB3GAP2, PLEKHA1, PCMT1, ARPC5L, CACNA2D3, RELA, CPLX1, RYR1, NAXE, EXOC3, ARHGEF11, PSMD7, VPS39, ARHGAP1, ARPC5, RAB3C, RPS5, DHFR, PDIA6, LMNA, PSMB4, STX3,
NSF, USP6, TRPV4, EIF3C, SERPINH1, PGAM4, H1-3, HCN1, CREB1, FER, PARP1, DKC1, SUGP2, DGKZ, ARF4, RPS6KA3, PGRMC2, TRAP1, TGIF2LY, SCO2, FKBP1B, RIF1, C1QBP, NFATC2, PPT1,
GNAI3, ACTB, GRM5, PCNT, SCN9A, TRIM28, RAB3B, COG3, PSEN1, SET, KRT85, YWHAE, SNX14, CACNG2, YWHAQ, ADORA2A, RHEB, MRPL20, CDK5RAP2, SPC25, SLX4, SNX8, KRT4, MCOLN2, UNC93B1,
SFT2D2, RAB1A, RPL18, CLIC1, CAPZA2, CAPZA1, EMD, HRAS, GOLGA7, CBX5, RAD17, GNB3, PSMA4, MAP2K6, CKAP4, ECH1, APBA2, EIF3E, ACOT8, TMED10, RCHY1, TRAPPC3, RBBP4, PDE1B, LOX,
HNRNPDL, IQCN, PSMB6, TXNDC5, MYOD1, THOP1, HSPE1, RAD23A, STAT2, STAT5A, FKBP10, H2BC17, CSNK1D, N4BP3, ACACA, CFL1, TUBB3, GNAO1, POLDIP2, ATXN2L, RGS2, PPP1CC, CPNE8, PTPRA, GRTP1,
CTNNB1, KCNAB1, YES1, SH3BP4, TRPM8, RPS18, CTTN, ELAVL1, HCN3, TUBB1, TUBA1B, KCNH1, RANBP2, MUS81, MAIP1, SEC61B, ZC3HAV1, CD4, SP1, LAMP1, PRKAR1A, KIF2C, REL, RUBCN, CD3E,
ERBB2, WASHC5, EEF1A1, ARHGEF26, PABPC4, COLGALT1, CACNA1D, SLC30A9, FAS, PSME3, PPP2CB, ZWILCH, P3H1, ZAP70, PNKD, MBP, RPL27, TGFBRAP1, EP400, RGS3, AKAP1, KRT14, TAOK3, HADH, UBE3A,
EGF, JUP, GNB1, SLC25A18, JUN, PEA15, GEMIN2, SCAMP4, PLCB3, KRT10, ADNP, MTA2, HNF1A, MRPL53, TNNI2, SH2D3A, RPS25, GANAB, DDX5, LMO7, PTP4A1, SNRPD1, HTT, RAB5B, KNTC1,
SNX1, DNM1, PPP3CA, TAB2, RGS10, HSPA1B, COPZ1, EHD1, SLC2A4, H4C6, SNX7, RAB21, SNX9, VDAC1, FAM162A, MYO1A, KCNQ5, PLEKHF2, GP6, MRPL16, NDUFAF4, MYOCD, PSMB3, HMMR, GH1,
NDUFS2, PRPF6, KIF5B, SPIN3, MOB1B, LDHA, MYLK2, MYF5, SPRR2G, HSPD1, LRP11, HTATSF1, DNAJC11, PPP2CA, GAPVD1, STX4, POLR1A, SGK1, FAR1, SPRR2A, PTGES2, SCHIP1, HIP1, SCN4A, NUP160,
RGS4, SNRPB2, CAMK1, GEMIN4, LRPPRC, MCOLN1, SACM1L, ABHD12, IFNG, RPL17, BPNT1, CDK7, SNX13, PTMA, PUM3, YBX1, TPI1, ARHGAP17, OAT, PLEC, PRPF40A, ATP6V1C2, CALU, UFL1, NF1,
PRKAB1, PDCD4, VPS25, PPP1CB, GRK1, CTSD, PGRMC1, PHLDB2, CSNK1G2, ARAF, TECR, TMEM33, TNS2, CS, INA, ACTC1, RPLP0P6, IMMT, MYH8, PACSIN2, DNAJA2, RAB2A, IGHG1, NDUFAF3, VIM,
CPT2, FZD2, PLA1A, MIF, ERBB3, TPT1, PLCD1, H3-3A, H2AC7, CDC23, ARHGEF2, CNGB1, SVIL, CKAP5, PRMT5, RHOT2, HNRNPC, FGF13, EFTUD2, STAM, GSN, RAB11FIP5, LMAN2, CCDC85C, ZRANB2,
ILK, PCNA, SPG7, NEK9, TMED1, PFKFB3, CUL5, CACNA1S, NONO, IARS1, AHCY, SRP9, TOMM22, TRADD, PIK3CA, PPP2R2D, SUN2, TBC1D10B, USP9X, TRPC1, UBR5, ADRB2, ZBTB24, MCCC1, SH3GLB2,
ESYT2, YWHAH, RDX, RAB25, SKA1, CAVIN1, GALC, PSMA3, SV2A, VPS26A, CSNK1A1L, COX5A, DDX21, COG4, KIF3A, ANKAR, GCN1, TRAF6, ATXN10, DGKG, CBX3, BCAP31, IST1, UBA52, PHKA2,
NFKBIB, HSPA9, TPM3, USP42, STK38, KRT33B, WBP4, DPYSL2, LSG1, RPL29, CXCL11, OGT, USP7, ANXA1, NUP205, NDUFS1, CATSPER2, VAMP2, RAP2B, CCDC47, CKM, ENO2, KPNB1, HNRNPH2, CAMK2D,
ATP5F1A, CDK4, SQSTM1, HSPBP1, RAB11A, LYN, VPS11, SPATA24, ANXA6, RTN4, EIF1B, APPL2, DMD, PABPC3, KRT84, DOCK3, DAD1, TMPO, RHOC, CHEK1, TNFRSF1A, RIPK2, PTH1R, ATP6V1H, ERH,
SMC3, EIF5A, EWSR1, MMS19, RPL13A, GLS, TRIM21, MYH2, PRKAR2B, CBL, RUVBL2, GPRC5A, TFRC, NCSTN, HTR2C, ARRB2, TTI1, STX5, VAPA, RBM25, PSMA7, PHB1, LDHAL6A, MAP3K14, ADCYAP1R1,
HNRNPA0, FN1, BIN1, ARHGEF7, CACNB3, TPCN1, PRKG1, TRPV1, MAPRE1, TSG101, CNN1, HDAC2, CYC1, P4HB, S100A7, ATP5MF, RIT2, MAPK8, ACSL4, CXCL10, STOML2, SMARCA4, NIBAN2, NEK6, ITPKB,
VPS28, ENO1, HIBCH, USO1, ACADVL, H2AC21, STXBP2, TSN, SRRM2, CDC5L, RGPD6, COPRS, STRN3, NEUROD1, ARHGAP21, CCND1, RPL26, DNM1L, XPO5, NUP153, GLP2R, OPTN, TSC1, RPS28, TUBB2B,
ARHGAP32, CIB1, ERCC4, ITGB1, PDZD8, SLF2, SFXN1, RPS7, G3BP1, DNAJC7, AR, OSBP, SH3BGRL2, SRSF5, RPL35, GNAI1, FBXO9, GAPDH, LGALS3BP, ATP2B2, XRCC5, POLR1B, TUBA3C, CSNK2A1, FOSL1,
PPP3R1, C3, STIM1, PCCA, PTCH2, ELMO3, KRT31, RPSA, PSMB7, CBX1, RBMX, VPS36, PPP4C, VPS18, ST13, HTR3A, SNX2, TRPM1, SYNJ2BP, SNX4, SNAP23, LGALS1, RAB8A, APMAP, CATSPERB,
LANCL1, S100A2, RPS19, VIPR1, DDAH1, PHKG1, ARL8A, TUBB4A, GID8, NFKBIA, STRN, RHOQ, POLR1G, TRPM7, SLC3A2, EPB41L3, ZFPL1, HNRNPR, TNK1, MYL9, ADAR, SPRR2D, MAP3K1, TRPC4, PRKCSH,
SMC1A, HNRNPA1, KCNQ2, RALY, COPE, NKTR, ERGIC1, NBR1, SMC4, AHSG, CPS1, VPS29, CASP8AP2, MAPK13, RPL13, WASHC4, CACNG4, ARL8B, ATP6V1E1, CALCR, BTF3, ABHD10, NF2, SLC37A4, HNRNPH1,
IKBKE, CCT3, DCD, ERC2, POLR2B, CCP110, SGPL1, RAB14, RAB7A, SNX5, RPS6KA1, ORAI1, DHX30, PSMA6, TUBB4B, ARHGEF12, LDHB, ITPR3, PPP3CC, PRDX3, KRT8, PPM1A, UCHL3, SNX12, GAP43,
RANGAP1, AP3B2, DYNC1LI1, AIFM1, TMOD3, ARL5A, PCCB, IQGAP2, ALG1, ALB, SLC25A5, RAB10, RUFY1, AP3B1, CXCR3, ELOB, USE1, STXBP1, KCNQ3, CLNS1A, CATSPER3, NDUFS3, TRAF2, PYGB, SCLT1,
TJP2, H2AC13, LBR, CDC42BPG, CACNB4, CPA1, FGD4, RYR3, NOS3, DUSP3, DRD2, FIG4, ABR, R3HCC1, ARHGAP8, UBE3B, GTPBP1, HOXC10, ANXA3, RIOK3, ANGPT2, DHX9, CXCL9, IFNGR1, YWHAG,
RBM10, NME2P1, NIPSNAP1, STAG1, CLINT1, MYOG, CACNA1B, ITPR1, STRN4, RPL28, CALD1, ARAP3, ATP5PO, PRDX1, SKP1, VPS16, NUCLEOLIN, KHDRBS1, CACNA1C, ATG3, CCNE1, GRK4, MYO7A, MAG, HSP90AB1,
MAP1B, CSE1L, TIMM9, CLTA, EXPH5, LETM1, WDFY3, TAGLN2, RMND1, SRP14, RYR2, POFUT1, SKA2, SHMT2, MAP2K3, RAC1, TCF3, TBC1D9B, POLR1E, DNAH3, SDF4, SRSF2, DYNC1LI2, EDARADD, EXOC2,
H3-4, MYH13, XPOT, PLOD1, GRPEL1, NUDT3, ARMC1, SEPTIN11, TACSTD2, RGPD4, ACTN2, LRP1B, LRRC59, SUPT16H, MYH1, RANBP1, ARL15, TNNI3, CNGA3, MTREX, PRDX5, KIF11, PRKACB, RAB1B, PYGM,
RPL30, CALCOCO2, TOMM70, GRB2, PF4, PDE4D, EXOC6, AP2A2, TP53, HERC2, SNX17, GDI2, GRM4, VPS35, LTF, OXSR1, TRPM2, RPS3A, ERC1, FAM186B, HSPA6, TBC1D4, GRM3, H1-6, PDCD6,
CACNB2, SPR, PSMA1, PDE1A, ATP2A2, BLOC1S4, GTF3C3, LIN7C, PTK2B, MATR3, RCN2, TGM2, ATP2A3, LACTB, HTR7, TRAPPC5, MRPL12, CCT5, EIF3G, CAV2, RAB35, POTEKP, EIF4A1, MYDGF, PAK5,
ITPR2, MYL12B, CNTNAP2, CDC42SE2, PPIA, FLNB, AKAP9, DRC4, RPL35A, TRDN, DSP, SLC24A1, ECPAS, CSNK2B, UBE2K, ATP5F1D, PCP4L1, CD247, ATP6V1G2, MCM3, TPCN2, EEF1B2, ATP2B3, RPL23A, WDR26,
SPP1, BLOC1S1, RAB9A, PPP3CB, ACAP2, CALB1, COX17, TRPV5, YWHAB, PRKACA, SCTR, HNRNPH3, GDI1, CMBL, NISCH, VAMP3, FNBP1L, PGK1, SNAPIN, NR3C1, ARHGEF10L, MTOR, ADD1, MVB12A, PLIN3,
LEO1, RRBP1, DHRS7B, SYNGR1, ARHGEF6, ECI2, SEC16A, ANAPC7, PC, PSMD6, RALB, RBM7, BAG2, SCYL1, MYL3, CHCHD6, PRKAR1B, AKAP11, UCHL1, BSN, RPL6, P2RX1, UQCRC2, EXOC8, EIF5A2,
MON2, NOLC1, PRP4K, SEPTIN2, TMEM205, SCAPER, PPIB, RPS27L, KPNA2, RAP1GDS1, ADCY8, INVS, PDLIM7, TAF1, P4HA2, SEC31A, MAPK1, IRAK1, RPS6, NCAPG, CDK5, PDS5B, RPS4X, DLG3, NAPG,
NAA10, JAK2, GNAZ, SSR1, MPRIP, KRT7, ARL2, LIMA1, NOP56, CLPB, TUBB6, TUBB2A, SLIRP, TAOK1, RFC3, HLA-B, HNRNPL, DLD, S100A10, PSD4, NT5C2, SNTA1, CBFB, FECH, CDIPT,
OPA1, TRPC3, UTRN, RPL3, CASK, ACTN1, CCT2, AP2M1, VPS45, PCBP1, CAP1, MDH2, ALCAM, TSC2, M6PR, KRT16, CPNE1, CAPZB, CHCHD3, MYO9B, TRPV3, CAMKK1, GLB1, ETV3, NEU1,
CSNK1E, EEF1D, PMF1, CATSPER4, AFG3L2, OXCT1, YWHAZ, RPL21, STX18, RAPGEF3, SLC25A1, RPN1, RNF130, BSG, SRPRB, KCNQ1, NABP2, SRPK2, BZW1, ERGIC2, ARRB1, KRT2, H1-10, RPN2, HNRNPM,
FBXO2, TOP2B, NUFIP2, DTD1, EIF2S1, HECW2, TCF4, RAB43, MAP3K7, WNT5A, LRBA, GRB10, EME1, GOLIM4, CLPP, RFC4, CISD2, C2CD5, GIGYF1, ACTA2, KTN1, CCT6A, AKAP7, GSTM1, SPTBN1,
MYH6, RPS17, HAUS1, PTRH2, PSAP, E2F1, WDR77, NRGN, LUC7L, PEF1, CNGA1, ANXA5, EIF4B, GSK3B, PSMB5, GUCY1A2, SSR3, STRAP, MOSPD2, ATG4B, MVP, PGAM1, PTPN6, MDH1, STK38L,
AKT1, RABL2A, FLII, TBC1D17, H1-0, KRT3, HCFC2, SMN2, RPL4, PTPN9, BCLAF1, ASCL2, TUBA1A, RUNX1, PPIL2, RARS1, H1-2, EXOC1, GPC4, STX17, HTR3D, NOL7, CDK13, SDC3, RINT1,
MZT2B, GRK5, RSU1, H1-1, ATP5F1B, VPS37B, DYNLL1, CCDC124, TMX1, ARR3, DHRS7, BOLA2, KRT5, MAP7, OSBPL11, SCAMP2, HBA2, SKA3, GOSR2, CDK1, DOP1B, ARCN1, RMDN1, EDF1, ACTN3,
STIM2, SAG, SLC2A1, SERBP1, SEPTIN10, ERO1A, KCNN4, MAP1S, CLIP1, EEF1G, MBIP, VAT1, MYL6, RPS15A, WLS, ARL6IP1, TRPC5, RRAD, PTPN11, GLP1R, ARHGAP18, ATP5F1C, IQGAP1, CNGB3, PTBP1,
PIK3R2, S100A4, KCNIP3, PPP1R12A, SH3GL2, RHOA, ATP1B3, IGF2BP2, BAIAP2, KDM5C, PPEF1, PEBP1, EPB41L2, RAB11B, RAP1A, YBX3, TRPV6, GOSR1, GBA1, AURKB, ACACB, EGFR, RAB2B, TCF12, GTF3C5,
GCDH, LMAN1, CSNK2A2, GNAS, KRT32, TNFRSF1B, NDUFA8, MOB1A, RPS11, PDIA4, FGD3, ATP5PF, ATRX, MARS1, STXBP5, SFN, MLLT11, PKM, DIRAS2, UBC, GNB4, MYLK, PRMT1, CNGA2, STX7,
SLC25A12, DES, MAPT, CTNNA1, SRI, ELOC, CLCN7, THBS1, STAT1, PDCD7, CYB5B, ATP5MK, PLEK2, GTF2I, ZMPSTE24, COG5, KRT6B, PHGDH, PRDX4, TUBB, ZW10, CHP1, PAICS, COPB1, DNAJB11,
NKIRAS2, SMTN, HTR3B, KRTCAP2, MYOF, CCT7, MCCC2, HADHA, PSMA2, PTPN1, HTR3C, DST, TRPM6, RPS27, MAP2K4, PAM, UBB, CCND2, LRP4, HNRNPU, PIP, HCN2, QDPR, RPL19, HUWE1,
PPP2R1A, RPL5, RHOG, STARD7, S100A9, WEE1, PPEF2, RIC8A, FANCI, PRKAG1, LRRK2, AFDN, HLA-DRB1, MAD2L1, SFPQ, NUDC, AFAP1, CAMKMT, FANCD2, REPS1, CCT4, HSPH1, SNX15, ARHGEF1, ATP6V0C,
HSPA5, PPP6C, CUX1, PYCR2, ZCCHC8, TFCP2, KRT9, SGK3, SNRPD2, NACA, RCN1, TFAM, DFFA, DDX17, COX6C, MYCBP2, SLC5A3, LY96, H2BC5, TIMM50, RPS4Y1, RAN, TNPO2, AKAP8, ATP6V1B2,
KCNN3, UBE2C, AP2A1, SLC16A1, SYNE2, SYNCRIP, HNRNPUL2, CAMK2A, DYNLRB1, HYOU1, BASP1, EXOC4, RPL7A, MAP3K8, RIN1, PSMA5, UQCRC1, POLR2H, UCHL5, ATR, IRS4, RIPK3, TRPC7, HSD17B12, GCLM,
CANX, CAMK4, SF3B1, CLU, GJB1, HOOK2, SMAD4, SLC25A6, TNKS, PGD, NDUFA13, STIP1, ACE2, DYNC1I2, RPL12, NEXN, MYL12A, TAP2, PABPC1, SPIN1, TNIK, TXLNA, RPL14, ZNG1F, NEB,
NUP93, RAB18, MINK1, RPLP1, GUCY1B1, DOCK1, SEPTIN8, RFC2, TXN, MYH10, HCN4, SYT1, ARFGEF2, HIRIP3, EHD4, FERMT1, MCOLN3, AP3D1, BLOC1S2, ARF6, NFATC1, SEPTIN7, DDX1, ATP6AP2, SELENBP1,
DTNBP1, HNRNPAB, RBX1, GNAI2, PHLDA2, TIMM8A, PCTP, GABARAP, VPS33A, CTPS1, CACNA1E, PPP2R2A, FKBP4, ACTG1, ERCC1, PFN1, TAB1, HCFC1, NEURL4, SSBP1, PRSS1, UBE2V1, PTAFR, ATAD3B, RUBCNL,
SEC22B, RPLP2, SLC25A3, GSTP1, CDC42BPB, RFT1, AKAP6, KLC4, TOR1A, ICAM1, KMT5C, LTN1, ITPKA, TRPV2, ACTR1A, SERTAD4, OBSL1, MAP3K3, CDC42, ITGB4, HNRNPA3, KRT18, CDC37L1, ITGA2, PSMD2,
KRAS, RAB5C, MYL6B, RAB20, TNPO3, ROCK1, SEC13, GNB2, WDFY1, PHB2, ATP2B1, JAK1, TRIM13, PSMD12, DPM1, TCOF1, AP3S1, RPS10, TARS2, NOS2, CYB5R3, PCBP2, PIK3C2A, VCP, SQOR,
CAPN1, TCP1, EEF1A1P5, PINX1, ERBIN, STK39, HSPA7, KRT1, ARFGEF1, CD3D, SCAMP3, LPCAT2, GYG1, OFD1, PPP2R1B, EXOC5, LYPLAL1, ACTBL2, RUVBL1, SPTAN1, CSN2, NPM1, TOR1B, CACNB1, GPT2,
TRPC6, ZYX, ZNF770, XPO7, VPS33B, VAC14, IRF9, PCBP3, FASN, TIMM10, HIP1R, KRT78, SH3BP1, RPS3, ACADM, BNIP1, PDIA3, CLIC2, HEXA, CPOX, RNF2, FYCO1, CABIN1, PPM1B, GM2A,
SLC25A4, PLA2G4A, HGS, DMXL1, FLG2, SNCA, ATP5PB, AUP1, RNH1, LCK, NOX5, GOLPH3L, MSN, USP16, AP3M1, MYO5A, TNF, VPS52, EIF3I, CEPT1, TUBA4A, SLC25A13, GEMIN6, EPB41L5, MKI67,
NAPA, JOSD1, ESRRG, SCN5A, SNTB2, CXCL13, ATP2B4, RANBP9, SSB, GOLPH3, STX8, SNX27, VDAC3, QPCTL, NRAS, NUP188, SCFD2, RAB5A, TMEM109, SLC1A5, STXBP3, HLA-C, RPS6KA5, XRCC6, GNAQ,
CATSPER1, CHUK, RPS14, RRAS2, SHD, RPS8, TTC19, SNF8, PLEKHA7, SOD2, EEF1A2, S100A11, SCYL2, KLC1, RPS2, HSD17B10, TTC1, STAT3, PLK1, HSPA8, MYF6, HOOK1, CATSPERD, SEPTIN9, PRKDC,
MFAP4, VRK1, MYO6, H1-4, SNAP29, ECSIT, CCNA2, DSG1, RPL36, IGF2BP3, MAP7D1, VAPB, DGKQ, MLF2, CRISPLD2, SPINDOC, CCL11, ANKFY1, PCK1, NAP1L1, CSNK1A1, MIP, KRT17, NFKB2, ANXA9,
TRPM3, FKBP3, PDE1C, AP1S1, MYH11, SH3BP2, ABI1, PYGL, ADIPOR1, CAD, TLN1, NDUFS7, ASPH, NDUFA5, MSR1, COPB2, XRCC4, PRDX6, MAPK14, RHOT1, RPA1, DNAJA1, EXOC7, CDYL, PIK3C3,
DDX39B, IQCB1, DCUN1D1, FBL, CAMK2G, MYH4, SLC25A11, SMARCE1, PPP1CA, SGO2, CSNK1G1, FH, RAB13, PSMB1, DGKH, SMAD2, OPALIN, ILF3, GUK1, NFKBIE, TPM4, CLN5, SPTLC1, ITGA6, SCARB2,
NEFM, KIF1B, TUBA4B, HSPB1, POLDIP3, PTK2, GRB7, CD3G, RHOF, PFDN2, HNRNPD, RPL7, TUBA1C, HACD3, SPRR2B, CLTB, ATP1B1, CDCA4, LYST, GYS1, SLTM, PDE4DIP, RBPJ, MYH9, HADHB,
ACTA1, RPL8, DNAJA4, STUB1, MYH3, PASK, MAP2K2, CCDC14, HNRNPK, VDAC2, YIF1A, CEP290, ITGA11, TUBGCP2, RBMS2, GRIN1, RB1, NRG1, SLC24A2, PPIF, ERLIN2, MAPK9, SIGMAR1, AP2B1, H2BC7,
BMI1, PAFAH1B1, BRCC3, TBC1D15, RPL27A, RPL31, DDOST, PGAM5, DGKE, HDLBP, INSR, STAT5B, SDHA, GNA11, CAMKK2, EIF2S2, ATP5MG, PSMD11, TTN, LEMD3, AKAP5, USP20, VPS51, PAN2, CDK11A,
MSI2, SF3B3, IKBKG, RPS6KA4, ATP6V1A, ARF1, MYC, SIK2, CEP250, ACSF2, RAB6A, HLA-DRA, CLTC, DIAPH1, HSPA1L, NOP10, PRKAA2, CAV1, HSP90AA1, SLX1B, TWF2, TXNDC12, DHX15, TBK1, POLR1F,
WDR6, CAVIN3, RRAS, SVOPL, RPLP0, SLC9A1, S100B, ESR1, URGCP, TNFAIP8, RPL22, PICK1, DDX3X, TF, RECQL4, MYH15, TKT, USP24, RPS6KB1, ATP6V1D, MORF4L1, ITPK1, PAGR1, SYK, TRPC4AP,
GRM7, DNAJB12, DDX20, PRKCQ, ALDOA, DPY30, YKT6, SNRPF, COX4I1, NEFH, MCM5, HSP90B1, SYN2, OSBPL3, LAMTOR3, DHRS2, FUBP1, GUCY1B2, SEC61G, HNRNPF, TMED2, SUMF2, CYCS, MAPK3, DBN1,
DAPK1, PGAM2, SNX3, CD44, S100A8, TM9SF2, ATP5PD, EPHB2, CATSPERG, PIK3R3, ALYREF, KRT81, XPO4, CUL3, TIMM23, BRWD1, PPP2R5C, MAX, KLC2, RPL11, UVRAG, DOCK5, EIF5AL1, RELB, FSCN1,
SEC61A1, SH3GLB1, SMARCB1, TUBA8, MYBPC1, CDC42EP1, CACNA1A, EIF2AK4, CLPX, TBC1D1, EPHX1, BACH2, SCAMP1, CETN1, CHMP6, COXFA4, HAX1, THRAP3, GBF1, CENPF, FLNA, CSNK1G3, CTSA, PCP4, DHCR7,
G3BP2, SEL1L, PFKP, DAZAP1, FHL2, FKBP8, CAMK2B, CCT8, EEF2, MARCKS, H2AX, GOLT1B, IGF2BP1, MYO10, SLC25A10, GUCY1A1, VTA1, NAGLU, AHNAK, PHACTR4, DDX6, MYH14, TUBB8, VHL, POLR2E,
RAPGEF4, PIK3R4, TELO2, STEAP3, OBSCN, NAAA, PCYOX1, LSM12, HNRNPA2B1, TUFM, PIK3R1, ATF2, MCM7, PIK3CB, IKBKB, FLNC, SLX4IP
